# ZNF276 (zinc finger protein 276)

Organism: Homo sapiens
Source: ChEA3 tissue library, endocrine glands
Content: genes co-expressed with the factor in samples of this tissue

Co-expressed genes (300):
EME2, NPIPB3, RP11-231C14.4, MAN2C1, KAT2A, TUBGCP6, AP1G2, MTMR9LP, ABCD4, MAPK8IP3, NPIPB5, CHKB, MATCAP1, RBM6, PILRB, TTLL3, SCNN1D, TSPYL2, LUC7L, NPEPL1, PNKP, CCNL2, ADAMTS10, NEIL1, IFFO1,
AHSA2P, CROCC, ZNF692, WHRN, GGA1, WASH6P, NFATC4, SPSB3, CRACR2B, STX16, ENGASE, HEXD, MUM1, PARP6, SELENOO, ATXN7L2, SNRNP70, D2HGDH, HSF4, ACAP3, DPH7, TCIRG1, GRIPAP1, RHOT2, ULK3,
GIGYF1, NSUN5P2, OBSL1, SH2B1, FAM156B, CXXC1, NOTCH4, RIC3, TAF1C, TBC1D3L, FAM193B, CLK3, APBB3, MST1, MYO15B, CCDC188, ADCY4, AKAP8L, WASH3P, MIB2, CDK5RAP3, ZNF83, RTEL1-TNFRSF6B, PNPLA7, PABPN1,
ATG16L2, TAFAZZIN, NPIPA1, SAP25, LCAT, CCDC88B, UBA7, LENG8, NISCH, PHYKPL, GPR17, ARHGEF1, ACADVL, PIDD1, WDR90, LIME1, NOXA1, PTOV1, ARGLU1, HERC2P2, TP53I13, MICALL2, MYO1F, ACCS, SCARF1,
TMEM255B, LIMS2, FHIP2B, DNAH1, PHKA2, ARHGAP33, TMEM234, NSUN5P1, AKAP17A, MLXIPL, AAAS, CRNN, RP11-5A19.5, GSTM2, RP11-34P13.15, NPIPB15, PLCH2, ZNF76, SAFB2, RP5-966M1.6, NPIPB11, ERMARD, INO80E, TNS2, KMT5C,
IDUA, REG1B, ITGA7, EML3, REG1A, MUC6, ECHDC2, LRCH4, MYBPC3, MED25, POGZ, SHANK3, INTS6L, CSAD, DMPK, TMEM175, ACAD11, CCDC57, FKBP2, TJAP1, RGL2, LUC7L3, MOV10, PLA2G6, SIPA1,
SGSM3, TCF25, DPH1, ANKRD24, TSPOAP1, NME3, ATAD3B, CHKB-CPT1B, CENPT, GRK2, ACBD4, ZBTB48, QTRT1, HDAC10, MST1L, SLC25A45, WDR6, TMEM259, EPOR, TNFRSF6B, WDR97, NPRL2, PARP10, PTGDS, RP11-1212A22.4,
ANO8, SPG7, CRYGS, PRAMEF1, TYK2, SLC9A3, EVL, PSTPIP1, HDAC6, RNF31, HSPB6, GML, RP11-274B21.3, PHF12, ATG4B, CARS2, TIA1, STK36, FAM156A, WASH2P, DHX58, TRIM45, TNK2, RTEL1, HMGN3,
DMAP1, ZNF783, RABEP2, CAPN10, TNFRSF25, ROBO3, NEK9, AUP1, ANAPC4, GPT, IL17RC, ADAM33, ASIC4, COL27A1, SGSM2, H2AB3, PRR22, STAT2, SARDH, CDK9, CIRBP, DENND4B, PAXX, PSD, GABBR1,
SST, PLXNA3, AMY2B, TMEM94, SRRT, UCKL1, AC255361.1, FHOD1, PRKRIP1, ARSF, NCKAP5L, PAN2, PLEKHG2, VWA5B2, ADAMTS7, CLASRP, ANAPC2, SLC25A27, RAB4B, TRPC2, KLKB1, PPP1R35, OXLD1, CLK1, FGF17,
ZDHHC8, CDK11A, PIGQ, TELO2, PLEKHM1P1, AMT, ACIN1, CORO7, NRBP2, POLM, GGA3, PNISR, NADSYN1, BTBD19, MBD6, ARHGAP17, SIDT2, TBC1D3G, REG3A, IL18BP, PABPC1L, CYP2W1, PI4KAP1, TSC2, KRT9,
ALLC, TRMU, HDHD3, PHLDB1, FASTK, INS, ANKRD13D, RNF112, KMT2B, TRIM66, SRSF5, IL11RA, MAFIP, ZNF513, ANKMY1, FGR, CYP2C8, ARHGAP9, SLC25A28, HP, FO538757.1, C4BPB, CALR4P, TMEM8B, RBM17
